Organism: Homo sapiens
Source: Harmonizome dataset GO Molecular Function Annotations 2023
Set type: molecular function
Association: gene-molecular function associations from curated gene annotations
Measurement: association by literature curation

Genes (17):
GRIA1 GRIA2 GRIA3 GRIA4 GRIK1 GRIK2 GRIK3 GRIK4 GRIK5 GRIN1 GRIN2A GRIN2B GRIN2C GRIN2D GRIN3A GRIN3B PTK2B

Set: ionotropic glutamate receptor activity
Catalysis of the transmembrane transfer of an ion by a channel that opens when glutamate has been bound by the channel complex or one of its constituent parts. (Gene Ontology, GO_0004970)
Link: http://amigo.geneontology.org/amigo/term/GO:0004970
